Relations of Homo sapiens SLC2A7 in curated interaction databases, through Pathway Commons

SLC2A7 interacts with DHX16 (BioGRID) [PMID 33961781]; DHX38 (BioGRID) [PMID 33961781]; DPP9 (BioGRID) [PMID 33961781]; LGALS3 (BioGRID) [PMID 33961781]; RNF25 (BioGRID) [PMID 33961781]; SUGP1 (BioGRID) [PMID 33961781].